Organism: Homo sapiens
Source: Harmonizome dataset Phosphosite Textmining Biological Term Annotations
Set type: biological term
Association: protein-biological term associations by occurrence of biological term in abstracts of publications describing phosphosite on protein
Measurement: association by text-mining

Genes (78):
ABL1, AKT1, ATF2, ATF7, ATM, ATR, AURKA, BAD, BAK1, BCAR1, BCL2, BCL2L1, CDC25C, CDC37, CDCP1, CDK1, CDK4, CDK6, CDKN1A, CDT1, CENPA, CHEK1, CHEK2, CHUK, COPS6,
CTNNB1, CTNND1, DCK, DDX5, FES, FOXO1, FOXO3, FOXO4, GSK3B, H2AX, H3-3A, H3C1, HMGB1, HSF1, IRS1, ITGB1, JUN, KARS1, MAP3K5, MAPK1, MAPK3, MAPK8, MARS1, NBN, NEDD9,
PHF20, PLCG1, PPP1CC, PPP2CA, PPP2R5D, PTEN, PTK2, PTPN11, PXN, RAD17, RB1, RPS6KB1, SMAD3, SNAI1, SRC, STAT3, STRAP, TACC3, TP53, TRAF4, TUBB, UHRF1, USP10, VHL, WEE1,
WWOX, YAP1, ZBTB4

Gene list: hct116-cells
